Organism: Homo sapiens
Source: Rat Genome Database disease ontology annotations
Evidence codes: IAGP association of genotype and phenotype

Genes annotated directly (1):
- PCGF2 (polycomb group ring finger 2): IAGP from ClinVar; IAGP from OMIM; IAGP from ClinVar PMID:25533962; 2 more

Disease: Turnpenny-Fry Syndrome
Turnpenny-Fry syndrome (TPFS) is characterized by developmental delay, impaired intellectual development, impaired growth, and recognizable facial features that include frontal bossing, sparse hair, malar hypoplasia, small palpebral fissures and oral stoma, and dysplastic 'satyr' ears. Other common findings include feeding problems, constipation, and a range of brain, cardiac, vascular, and skeletal malformations. TPFS is caused by heterozygous mutation in the PCGF2 gene on chromosome 17q12.
Identifier: DOID:9001203
Synonyms: NEUROCARDIOSKELETAL SYNDROME; PCGF2-RELATED CONDITION
Parent terms: is a syndromic intellectual disability; is a Facies; is a Growth Disorders; is a Developmental Disabilities
